CHMP4B
Homo sapiens, miEAA, NPInter mature

microRNAs (75):
hsa-miR-1271-5p, hsa-miR-548g-3p, hsa-miR-3119, hsa-miR-31-3p, hsa-miR-516b-3p, hsa-miR-126-3p, hsa-miR-492, hsa-miR-507, hsa-miR-548c-3p, hsa-miR-518c-3p, hsa-miR-1294, hsa-miR-3152-3p, hsa-miR-361-3p, hsa-miR-190a-5p, hsa-miR-764, hsa-miR-4259, hsa-miR-765, hsa-miR-3149, hsa-miR-146a-3p, hsa-miR-591, hsa-miR-143-3p, hsa-miR-1323, hsa-miR-3130-3p, hsa-miR-3163, hsa-miR-135b-3p,
hsa-miR-1183, hsa-miR-545-3p, hsa-miR-495-3p, hsa-miR-570-3p, hsa-miR-297, hsa-miR-548a-3p, hsa-miR-675-3p, hsa-miR-190b-5p, hsa-miR-567, hsa-miR-135a-5p, hsa-miR-3140-3p, hsa-miR-1228-3p, hsa-miR-544a, hsa-miR-15a-3p, hsa-miR-548m, hsa-miR-548x-3p, hsa-miR-571, hsa-miR-568, hsa-miR-579-3p, hsa-miR-125a-3p, hsa-miR-452-3p, hsa-miR-935, hsa-miR-3171, hsa-miR-491-3p, hsa-miR-586,
hsa-miR-223-3p, hsa-miR-582-3p, hsa-miR-374a-3p, hsa-miR-502-3p, hsa-miR-195-3p, hsa-miR-551b-3p, hsa-miR-370-3p, hsa-miR-15b-3p, hsa-miR-770-5p, hsa-miR-3074-3p, hsa-miR-335-3p, hsa-miR-324-3p, hsa-miR-1255b-5p, hsa-miR-205-3p, hsa-miR-16-1-3p, hsa-miR-1913, hsa-miR-3120-3p, hsa-miR-101-3p, hsa-miR-501-3p, hsa-miR-548o-3p, hsa-miR-548f-3p, hsa-miR-497-3p, hsa-miR-548e-3p, hsa-miR-3122, hsa-miR-424-3p
